Organism: Xenopus laevis
Source: Alliance of Genome Resources disease annotations
Evidence codes: IEA electronic annotation

Associated genes (1):
- dock8.L (dedicator of cytokinesis 8 L homeolog): implicated via orthology, IEA based on DOCK8 (Hsa)

Disease: hyper IgE recurrent infection syndrome 2
A hyper IgE syndrome that has material basis in homozygous or compound heterozygous mutation in the DOCK8 gene on chromosome 9p24.
Identifier: DOID:0080594
Synonyms: autosomal recessive hyper-IgE recurrent infection syndrome 2; autosomal recessive hyper-IgE syndrome 2 with recurrent infections; COMBINED IMMUNODEFICIENCY DUE TO DOCK8 DEFICIENCY; DOCK8 DEFICIENCY; DOCK8-RELATED CONDITION; HIES2
Parent terms: is a autosomal recessive disease; is a hyper IgE syndrome
